translation reinitiation
Dictyostelium discoideum, Gene Ontology annotations

A gene-specific translational control mechanism where the small ribosomal subunit remains attached to the mRNA following termination of translation, then resumes scanning on the same mRNA molecule and initiates again at a downstream start site. Reinitiation depends on de novo recruitment of the ternary complex that is required to recognize the next AUG codon.

Identifier: GO:0002188
Parent terms: is a cytoplasmic translational initiation
Aspect: biological process
Evidence codes: IBA biological aspect of ancestor

Genes annotated directly (3):
- DDB_G0271910 (hypothetical protein): involved in, IBA
- denr (density-regulated protein): involved in, IBA
- eIF3s10 (eIF-3 theta): involved in, IBA
